Organism: Homo sapiens
Source: Harmonizome dataset GO Biological Process Annotations 2023
Set type: biological process
Association: gene-biological process associations from curated gene annotations
Measurement: association by literature curation

Genes (39):
- PTN (pleiotrophin)
- FBN2 (fibrillin 2)
- BMP4 (bone morphogenetic protein 4)
- GPM6B (glycoprotein M6B)
- ADGRV1 (adhesion G protein-coupled receptor V1)
- RXRA (retinoid X receptor alpha)
- PKDCC (protein kinase domain containing, cytoplasmic)
- P2RX7 (purinergic receptor P2X 7)
- BMPR1A (bone morphogenetic protein receptor type 1A)
- OSR2 (odd-skipped related transciption factor 2)
- PTH (parathyroid hormone)
- WNT4 (Wnt family member 4)
- BMP7 (bone morphogenetic protein 7)
- BMP6 (bone morphogenetic protein 6)
- TFAP2A (transcription factor AP-2 alpha)
- FZD9 (frizzled class receptor 9)
- BMPR1B (bone morphogenetic protein receptor type 1B)
- ATP2B1 (ATPase plasma membrane Ca2+ transporting 1)
- ISG15 (ISG15 ubiquitin like modifier)
- MEF2C (myocyte enhancer factor 2C)
- NELL1 (neural EGFL like 1)
- OXSR1 (oxidative stress responsive kinase 1)
- ACVR1 (activin A receptor type 1)
- ALOX5 (arachidonate 5-lipoxygenase)
- TMEM119 (transmembrane protein 119)
- SLC20A2 (solute carrier family 20 member 2)
- SLC8A1 (solute carrier family 8 member A1)
- BMP2 (bone morphogenetic protein 2)
- LTF (lactotransferrin)
- ATRAID (all-trans retinoic acid induced differentiation factor)
- ANO6 (anoctamin 6)
- RXRB (retinoid X receptor beta)
- BMPR2 (bone morphogenetic protein receptor type 2)
- KL (klotho)
- CYP27B1 (cytochrome P450 family 27 subfamily B member 1)
- ACVR2A (activin A receptor type 2A)
- ACVR2B (activin A receptor type 2B)
- CCNA2 (cyclin A2)
- TENT5A (terminal nucleotidyltransferase 5A)

Gene list: positive regulation of bone mineralization
Any process that activates or increases the frequency, rate or extent of bone mineralization. (Gene Ontology, GO_0030501)
Link: http://amigo.geneontology.org/amigo/term/GO_0030501
